# abnormal hair shaft melanin granule distribution

Organism: Mus musculus
Source: Mouse Genome Informatics, Mammalian Phenotype annotations of single-gene genotypes

disruption in the regular arrangement of pigment polymers in the hair shaft

Genes whose perturbation gives this phenotype (4):
- Gata3 (GATA binding protein 3): Gata3<jal>/Gata3<jal> PMID:10439272
- Clcn7 (chloride channel, voltage-sensitive 7): Clcn7<tm2Tjj>/Clcn7<tm2Tjj> PMID:24820037
- Ostm1 (osteopetrosis associated transmembrane protein 1): Ostm1<gl>/Ostm1<gl> PMID:24820037
- Arcn1 (archain 1): Arcn1<nur17>/Arcn1<nur17> PMID:20502676

Identifier: MP:0008733
Parent terms: is a abnormal hair shaft melanin granule morphology
